Organism: Xenopus laevis
Source: Alliance of Genome Resources disease annotations
Evidence codes: IEA electronic annotation

Associated genes (29):
- ace.L (angiotensin I converting enzyme L homeolog): implicated via orthology, IEA based on ACE (Hsa)
- adrb2.L (adrenoceptor beta 2 L homeolog): implicated via orthology, IEA based on ADRB2 (Hsa)
- adrb2.S (adrenoceptor beta 2 S homeolog): implicated via orthology, IEA based on ADRB2 (Hsa)
- f2.L (coagulation factor II, thrombin L homeolog): marker via orthology, IEA based on F2 (Hsa)
- f2.S (coagulation factor II, thrombin S homeolog): marker via orthology, IEA based on F2 (Hsa)
- ido2.L (indoleamine 2,3-dioxygenase 2 L homeolog): marker via orthology, IEA based on IDO1 (Hsa)
- ifng.L (interferon gamma L homeolog): marker via orthology, IEA based on IFNG (Hsa)
- ifng.S (interferon gamma S homeolog): marker via orthology, IEA based on IFNG (Hsa)
- il10.L (interleukin 10 L homeolog): implicated via orthology, IEA based on IL10 (Hsa)
- il10.S (interleukin 10 S homeolog): implicated via orthology, IEA based on IL10 (Hsa)
- mbl2.L (mannose binding lectin 2 L homeolog): implicated via orthology, IEA based on MBL2 (Hsa)
- nppc.L (natriuretic peptide C L homeolog): marker via orthology, IEA based on NPPC (Hsa)
- nppc.S (natriuretic peptide C S homeolog): marker via orthology, IEA based on NPPC (Hsa)
- pdcd1.L (programmed cell death 1 L homeolog): marker via orthology, IEA based on PDCD1 (Hsa)
- pdcd1.S (programmed cell death 1 S homeolog): marker via orthology, IEA based on PDCD1 (Hsa)
- proc.L (protein C, inactivator of coagulation factors Va and VIIIa L homeolog): implicated via orthology, IEA based on PROC (Hsa)
- proc.S (protein C, inactivator of coagulation factors Va and VIIIa S homeolog): implicated via orthology, IEA based on PROC (Hsa)
- ptx3.L (pentraxin 3 L homeolog): marker via orthology, IEA based on PTX3 (Hsa)
- ptx3.S (pentraxin 3 S homeolog): marker via orthology, IEA based on PTX3 (Hsa)
- ren.S (renin S homeolog): marker via orthology, IEA based on REN (Hsa)
- serpinc1.L (serpin peptidase inhibitor, clade C (antithrombin), member 1 L homeolog): implicated via orthology, IEA based on SERPINC1 (Hsa)
- serpinc1.S (serpin peptidase inhibitor, clade C (antithrombin), member 1 S homeolog): implicated via orthology, IEA based on SERPINC1 (Hsa)
- serpine1.L (serpin peptidase inhibitor, clade E (nexin, plasminogen activator inhibitor type 1), member 1 L homeolog): implicated via orthology, IEA based on SERPINE1 (Hsa)
- serpine1.S (serpin peptidase inhibitor, clade E (nexin, plasminogen activator inhibitor type 1), member 1 S homeolog): implicated via orthology, IEA based on SERPINE1 (Hsa)
- serpinf1.L (serpin peptidase inhibitor, clade F (alpha-2 antiplasmin, pigment epithelium derived factor), member 1 L homeolog): marker via orthology, IEA based on SERPINF1 (Hsa)
- sftpb.L (surfactant, pulmonary-associated protein B L homeolog): implicated via orthology, IEA based on SFTPB (Hsa)
- sftpb.S (surfactant, pulmonary-associated protein B S homeolog): implicated via orthology, IEA based on SFTPB (Hsa)
- thpo.L (thrombopoietin L homeolog): marker via orthology, IEA based on THPO (Hsa)
- thpo.S (thrombopoietin S homeolog): marker via orthology, IEA based on THPO (Hsa)

Disease: toxic shock syndrome
A commensal bacterial infectious disease that results in infection, has material basis in Streptococcus pyogenes or has material basis in Staphylococcus aureus, which produce toxins that are absorbed systemically and produce the systemic manifestations. The infection has symptom fever, has symptom rash, has symptom hypotension, has symptom multiorgan failure, has symptom desquamation, has symptom vomiting, has symptom diarrhea, has symptom headache, and has symptom nonfocal neurologic abnormalities.
Identifier: DOID:14115
Synonyms: toxic shock; toxic shock syndromes; TSS
Parent terms: is a commensal bacterial infectious disease; is a Sepsis
